Organism: Homo sapiens
Source: Human Phenotype Ontology gene annotations

Genes with this phenotype in their diseases (1):
- BCKDK (branched chain keto acid dehydrogenase kinase): branched-chain keto acid dehydrogenase kinase deficiency (OMIM:614923, 25/27)

Phenotype: Hypoisoleucinemia
The concentration of isoleucine in the blood circulation is below the lower limit of normal.
Identifier: HP:0500144
Synonyms: Decreased blood isoleucine concentration; Decreased isoleucine concentration; Decreased isoleucine level; Decreased isoleucine level in blood; Low blood isoleucine levels; Reduced isoleucine concentration
Parent terms: is a Abnormal circulating isoleucine concentration
